# DCAF12

Organism: Homo sapiens
Source: miEAA, miRTarBase mature

microRNAs (34):
hsa-miR-6728-3p, hsa-miR-30b-5p, hsa-miR-659-3p, hsa-miR-7-5p, hsa-miR-6740-5p, hsa-miR-7110-3p, hsa-miR-377-3p, hsa-miR-8485, hsa-miR-29c-3p, hsa-miR-6736-3p, hsa-miR-580-3p, hsa-miR-4766-3p, hsa-miR-135a-3p, hsa-miR-6757-5p, hsa-miR-122b-5p, hsa-miR-128-3p, hsa-miR-4738-3p, hsa-miR-597-5p, hsa-miR-6867-5p, hsa-miR-4280, hsa-miR-216b-5p, hsa-miR-4496, hsa-miR-33a-3p, hsa-miR-142-3p, hsa-miR-342-3p,
hsa-miR-592, hsa-miR-380-5p, hsa-miR-668-3p, hsa-miR-615-3p, hsa-miR-563, hsa-miR-4670-3p, hsa-miR-186-5p, hsa-miR-3133, hsa-miR-92a-3p
